Organism: Homo sapiens
Source: Human Phenotype Ontology gene annotations
Further genes annotated only to more specific terms: 320

Genes with this phenotype in their diseases (5):
- MFN2 (mitofusin 2): Autosomal dominant Charcot-Marie-Tooth disease type 2A2 (ORPHA:99947, occasional)
- ABCD1 (ATP binding cassette subfamily D member 1): Adrenomyeloneuropathy (ORPHA:139399, very frequent); X-linked cerebral adrenoleukodystrophy (ORPHA:139396, frequent)
- GJB2 (gap junction protein beta 2): Keratoderma hereditarium mutilans (ORPHA:494, occasional)
- FLVCR1 (FLVCR choline and heme transporter 1): Posterior column ataxia-retinitis pigmentosa syndrome (ORPHA:88628, occasional)
- CCT5 (chaperonin containing TCP1 subunit 5): Mutilating hereditary sensory neuropathy with spastic paraplegia (ORPHA:139578, frequent)

Phenotype: Abnormal spinal cord morphology
A structural abnormality of the spinal cord (myelon).
Identifier: HP:0002143
Synonyms: Abnormality of the spinal cord
Parent terms: is a Morphological central nervous system abnormality
Child terms with annotated genes: Spinal cord compression (43); Myelopathy (15); Spinal arteriovenous malformation (3); Abnormal spinocerebellar tract morphology (13); Atrophy/Degeneration involving the spinal cord (24); Spinal dysraphism (148); Spinal cord tumor (15); Abnormal spinal meningeal morphology (26); Myelitis (1); Abnormal spinal cord white matter morphology (8); Cervicomedullary schisis (1); Abnormal conus terminalis morphology (37); Hyperintensity of MRI T2 signal of the spinal cord (1); Spinal cord lesion (52); Spinal cord granuloma (1)
